Gene set: Human adenovirus 64 E3 18.6 kDa protein
Species: Homo sapiens
Database: Enrichr library Virus-Host PPI P-HIPSTer 2020
Set type: human proteins that interact, or are predicted to interact, with a virus or viral protein
Resource: http://phipster.org/

Genes (67):
- HLA-DOA (major histocompatibility complex, class II, DO alpha)
- AZGP1 (alpha-2-glycoprotein 1, zinc-binding)
- EVL (Enah/Vasp-like)
- HLA-DMA (major histocompatibility complex, class II, DM alpha)
- STAT3 (signal transducer and activator of transcription 3)
- DIAPH1 (diaphanous related formin 1)
- SRC (SRC proto-oncogene, non-receptor tyrosine kinase)
- HLA-E (major histocompatibility complex, class I, E)
- YWHAB (tyrosine 3-monooxygenase/tryptophan 5-monooxygenase activation protein beta)
- KIR3DS1 (killer cell immunoglobulin like receptor, three Ig domains and short cytoplasmic tail 1)
- SUMO2 (small ubiquitin like modifier 2)
- FN1 (fibronectin 1)
- HLA-H (major histocompatibility complex, class I, H (pseudogene))
- LILRB2 (leukocyte immunoglobulin like receptor B2)
- TP53 (tumor protein p53)
- FMNL1 (formin like 1)
- CTNNB1 (catenin beta 1)
- HLA-G (major histocompatibility complex, class I, G)
- FCGRT (Fc gamma receptor and transporter)
- PDE4D (phosphodiesterase 4D)
- CD1C (CD1c molecule)
- RAET1G (retinoic acid early transcript 1G)
- YWHAQ (tyrosine 3-monooxygenase/tryptophan 5-monooxygenase activation protein theta)
- LILRB1 (leukocyte immunoglobulin like receptor B1)
- TAPBP (TAP binding protein)
- HLA-DRA (major histocompatibility complex, class II, DR alpha)
- STAT1 (signal transducer and activator of transcription 1)
- WASF1 (WASP family member 1)
- CD8A (CD8 subunit alpha)
- MICA (MHC class I polypeptide-related sequence A)
- FASLG (Fas ligand)
- SFN (stratifin)
- HFE (homeostatic iron regulator)
- B2M (beta-2-microglobulin)
- BRCA1 (BRCA1 DNA repair associated)
- HLA-DOB (major histocompatibility complex, class II, DO beta)
- ARRB2 (arrestin beta 2)
- HLA-DRB5 (major histocompatibility complex, class II, DR beta 5)
- HLA-F (major histocompatibility complex, class I, F)
- DAAM1 (dishevelled associated activator of morphogenesis 1)
- PSMD4 (proteasome 26S subunit ubiquitin receptor, non-ATPase 4)
- GRB2 (growth factor receptor bound protein 2)
- HLA-C (major histocompatibility complex, class I, C)
- MEX3C (mex-3 RNA binding family member C)
- ULBP2 (UL16 binding protein 2)
- HLA-DQA1 (major histocompatibility complex, class II, DQ alpha 1)
- RBL1 (RB transcriptional corepressor like 1)
- RB1 (RB transcriptional corepressor 1)
- TAPBPL (TAP binding protein like)
- YWHAH (tyrosine 3-monooxygenase/tryptophan 5-monooxygenase activation protein eta)
- YWHAG (tyrosine 3-monooxygenase/tryptophan 5-monooxygenase activation protein gamma)
- HLA-DPA1 (major histocompatibility complex, class II, DP alpha 1)
- RBL2 (RB transcriptional corepressor like 2)
- HLA-DRB1 (major histocompatibility complex, class II, DR beta 1)
- BAG3 (BAG cochaperone 3)
- HLA-DQA2 (major histocompatibility complex, class II, DQ alpha 2)
- SRPK2 (SRSF protein kinase 2)
- ITGA4 (integrin subunit alpha 4)
- YWHAZ (tyrosine 3-monooxygenase/tryptophan 5-monooxygenase activation protein zeta)
- HLA-DRB3 (major histocompatibility complex, class II, DR beta 3)
- PFAS (phosphoribosylformylglycinamidine synthase)
- HLA-A (major histocompatibility complex, class I, A)
- EZR (ezrin)
- VARS1 (valyl-tRNA synthetase 1)
- HLA-B (major histocompatibility complex, class I, B)
- VCAM1 (vascular cell adhesion molecule 1)
- YWHAE (tyrosine 3-monooxygenase/tryptophan 5-monooxygenase activation protein epsilon)
